Therapeutic Target Database, clinical trial target

Drugs by highest clinical status
Phase 2: ISIS-EIF4E
Investigative: ISIS 232828; ISIS 347577; ISIS 347573

Function: Regulates EIF4E activity by preventing its assembly into the eIF4F complex: hypophosphorylated form of EIF4EBP2 competes with EIF4G1/EIF4G3 and strongly binds to EIF4E, leading to repress translation. In contrast, hyperphosphorylated form dissociates from EIF4E, allowing interaction between EIF4G1/EIF4G3 and EIF4E, leading to initiation of translation. EIF4EBP2 is enriched in brain and acts as a regulator of synapse activity and neuronal stem cell renewal via its ability to repress translation initiation. Mediates the regulation of protein translation by hormones, growth factors and other stimuli that signal through the MAP kinase and mTORC1 pathways. Repressor of translation initiation involved in synaptic plasticity, learning and memory formation.
Class: mRNA target
Synonyms: eIF4E-binding protein 2 (mRNA); Eukaryotic translation initiation factor 4E-binding protein 2 (mRNA); 4E-BP2 (mRNA)
Gene: EIF4EBP2
Target: eIF4E-BP2 messenger RNA (eIF4E-BP2 mRNA)
